preeclampsia
Homo sapiens, Harmonizome dataset GeneRIF Biological Term Annotations

A pregnancy induced hypertensive state that occurs after 20 weeks of gestation characterized by an increase in blood pressure, along with body swelling and proteinuria.. A complication of PREGNANCY, characterized by a complex of symptoms including maternal HYPERTENSION and PROTEINURIA with or without pathological EDEMA. Symptoms may range between mild and severe. Pre-eclampsia usually occurs after the 20th week of gestation, but may develop before this time in the presence of trophoblastic disease. (Experimental Factor Ontology, EFO_0000668)

Set type: biological term
Association: gene-biological term associations from literature-supported statements describing functions of genes
Measurement: association by literature curation

Genes (475):
ABCA1, ABCG1, ABO, ACADVL, ACE, ACTA2, ACTG2, ACVR1C, ACVR2A, ACVRL1, ADA, ADAM12, ADAMTS13, ADD1, ADIPOQ, ADM, ADORA2A, ADORA2B, ADRB2, ADRB3, AGER, AGT, AGTR1, AGTR2, AHSG,
ALOX15, ALOX15B, ANGPT1, ANGPT2, ANXA5, APEX1, APLN, APLNR, APOA1, APOC2, APOC3, APOE, AQP1, AQP9, AR, ARG1, ARG2, ARHGDIA, ATP6AP2, AVP, AXL, AZGP1, BAX, BCHE, BCL2,
BCL6, BDKRB2, BDNF, BGN, BIRC5, BOK, C19orf33, C3, C3AR1, CALCA, CALR, CASP3, CAT, CCL2, CCN1, CCN3, CCR2, CCR5, CD200, CD24, CD28, CD40, CD40LG, CD74, CD80,
CD86, CDH5, CDKN1C, CFB, CFD, CFH, CFTR, CGA, CGB3, CGB5, CHI3L1, CHIT1, CHRNA7, CLIC3, CLU, CMA1, CNR1, COL18A1, COMMD1, COMT, COPS5, CORIN, CP, CPB2, CRH,
CRHR1, CRHR2, CRP, CSF1, CSF2, CST3, CTH, CTLA4, CTNNA3, CTRL, CTSD, CUL1, CUL7, CX3CR1, CXCL1, CXCL10, CXCL12, CXCL8, CXCR4, CYP11A1, CYP11B2, CYP17A1, CYP19A1, CYP2J2, DCN,
DDAH1, DDAH2, DDIT4, DIO1, DLX4, DRD4, DUSP9, DYSF, EBAG9, ECE1, EDN1, EDNRA, EDNRB, EFNA1, EGFL7, EGLN2, ENG, ENPP1, ENPP2, EPHX1, ERAP2, ERCC2, ERVFRD-1, ERVW-1, ESR1,
F13A1, F2, F2RL1, F3, F5, F7, F8, FAAH, FABP4, FAS, FASLG, FCGR2B, FCN2, FCN3, FGF2, FGF21, FGFR4, FLT1, FOLR2, FOS, FOXP3, FSHR, FSTL3, FTO, GADD45A,
GAS6, GATAD1, GC, GCM1, GDF15, GH2, GNA12, GNAS, GNB3, GPS1, GPX1, GPX3, GPX4, GRK4, GRN, GSN, GSTM1, GSTP1, GSTT1, H19, HAVCR1, HAVCR2, HBA1, HBEGF, HDC,
HIF1A, HIF1AN, HLA-G, HMGB1, HMOX1, HMOX2, HP, HPSE, HRG, HSD11B2, HSD3B1, HSD3B2, HSP90AA1, HSP90AA2P, HSPA4, HSPA5, HSPB1, HTR2A, HTRA1, HTRA3, HTRA4, ICAM1, ICOS, IDO1, IER3,
IFNG, IFNGR1, IGF1, IGF2, IGFBP1, IGFBP3, IGFBP5, IL10, IL15, IL16, IL18, IL1B, IL1RN, IL27, IL33, IL33R, IL4, IL6, IL6R, IL6ST, ILK, INHA, INHBA, INHBB, INS,
INSL3, ITGAV, JUN, KCMF1, KCNE5, KCNN4, KCNQ3, KDR, KIR2DL4, KIR3DL2, KIR3DL3, KISS1, KISS1R, LCN2, LEP, LEPQTL1, LEPR, LGALS1, LGALS13, LGALS7B, LGALS9, LIPC, LIPE, LNPEP, LPL,
MAPK1, MAPK14, MAPK3, MBL2, MCL1, MIF, MIR125B1, MIR126, MIR141, MIR144, MIR149, MIR152, MIR155, MIR17, MIR194-1, MIR194-2, MIR20A, MIR20B, MIR210, MIR221, MIR29A, MIR29B1, MKI67, MMP1, MMP12,
MMP15, MMP2, MMP7, MMP9, MPO, MSTN, MTA3, MTHFR, MUC16, MYD88, NAMPT, NAPEPLD, NAT2, NEWENTRY, NFATC2, NFE2L2, NFKB1, NOD2, NODAL, NOS1, NOS2, NOS3, NOSTRIN, NOX1, NPHS1,
NPPA, NPPB, NR1H2, NR1H3, OLR1, OSM, PAPPA, PAPPA2, PARD6A, PARK7, PCNA, PCYT1B, PECAM1, PEE1, PEG10, PGF, PIGF, PLA2G7, PLAC1, PLAC4, PLAU, PLG, POMC, PON1, PPARD,
PPARG, PRCP, PRF1, PRKDC, PROK1, PROKR1, PROS1, PROZ, PRSS8, PSG11, PSG5, PTGS1, PTGS2, PTPRU, PTX3, PYGM, RARRES2, RASSF1, RBP4, RELA, REN, RETN, RGS2, ROCK2, RPSA,
RXFP1, S100A6, S100B, S1PR1, SCNN1A, SCNN1B, SDC1, SELE, SELENOP, SELL, SELP, SERBP1, SERPINA1, SERPINA12, SERPINB2, SERPINB5, SERPIND1, SERPINE1, SFRP4, SH3PXD2A, SIAE, SIGLEC6, SLC1A5, SLC22A17, SLC26A4,
SLC29A1, SLC29A2, SLC4A1, SLC6A6, SLC9A3, SLCO4C1, SNAI1, SOCS3, SOD1, SOD2, SOD3, SPP1, ST2, STAT1, STAT6, STOX1, STOX2, SYNPO, TAC3, TACR3, TAP1, TAP2, TDO2, TEK, TFAP2A,
TFAP2C, TFPI, TFPI2, TGFB1, TGFBR1, TGFBR2, TGM2, TH, THBD, THBS1, THBS2, TIMP1, TIMP2, TIMP3, TLR2, TLR3, TLR4, TLR9, TNF, TNFRSF11B, TNFRSF1A, TNFRSF1B, TNFRSF8, TNFSF10, TNFSF11,
TNFSF13B, TOR2A, TPBG, TTR, TXN, UBE2I, UCN, UCN2, UCN3, UTS2, UTS2R, VASH1, VCAM1, VCAN, VEGFA, VEGFC, VSIG4, VTN, VWF, WASF2, WNT2, XDH, XIAP, XRCC1, XRCC3
